# Aichi virus 1 3D

Organism: Homo sapiens
Source: Enrichr library Virus-Host PPI P-HIPSTer 2020
Set type: human proteins that interact, or are predicted to interact, with a virus or viral protein
Resource: http://phipster.org/

Genes (46):
- ACBD3 (acyl-CoA binding domain containing 3)
- ACTN1 (actinin alpha 1)
- ACTN4 (actinin alpha 4)
- APP (amyloid beta precursor protein)
- ATM (ATM serine/threonine kinase)
- ATP1B1 (ATPase Na+/K+ transporting subunit beta 1)
- BAG3 (BAG cochaperone 3)
- BRCA1 (BRCA1 DNA repair associated)
- CD8A (CD8 subunit alpha)
- CDK2 (cyclin dependent kinase 2)
- CSNK2A1 (casein kinase 2 alpha 1)
- CTNNB1 (catenin beta 1)
- CUL1 (cullin 1)
- CUL3 (cullin 3)
- EGFR (epidermal growth factor receptor)
- ELAVL1 (ELAV like RNA binding protein 1)
- ESR1 (estrogen receptor 1)
- EZR (ezrin)
- GRB2 (growth factor receptor bound protein 2)
- GSK3B (glycogen synthase kinase 3 beta)
- HSPA4 (heat shock protein family A (Hsp70) member 4)
- HSPA5 (heat shock protein family A (Hsp70) member 5)
- HSPA8 (heat shock protein family A (Hsp70) member 8)
- ISG15 (ISG15 ubiquitin like modifier)
- MSN (moesin)
- NEDD8 (NEDD8 ubiquitin like modifier)
- NPM1 (nucleophosmin 1)
- PSMD1 (proteasome 26S subunit, non-ATPase 1)
- RAD23B (RAD23 nucleotide excision repair protein B)
- RNF31 (ring finger protein 31)
- SFN (stratifin)
- SKP1 (S-phase kinase associated protein 1)
- SPTAN1 (spectrin alpha, non-erythrocytic 1)
- STAT1 (signal transducer and activator of transcription 1)
- STAT3 (signal transducer and activator of transcription 3)
- SUMO2 (small ubiquitin like modifier 2)
- TP53 (tumor protein p53)
- TRIB3 (tribbles pseudokinase 3)
- UBC (ubiquitin C)
- UBD (ubiquitin like modifier D)
- YWHAB (tyrosine 3-monooxygenase/tryptophan 5-monooxygenase activation protein beta)
- YWHAE (tyrosine 3-monooxygenase/tryptophan 5-monooxygenase activation protein epsilon)
- YWHAG (tyrosine 3-monooxygenase/tryptophan 5-monooxygenase activation protein gamma)
- YWHAH (tyrosine 3-monooxygenase/tryptophan 5-monooxygenase activation protein eta)
- YWHAQ (tyrosine 3-monooxygenase/tryptophan 5-monooxygenase activation protein theta)
- YWHAZ (tyrosine 3-monooxygenase/tryptophan 5-monooxygenase activation protein zeta)
